# gallium arsenide

Organism: Homo sapiens
Source: Harmonizome dataset CTD Gene-Chemical Interactions
Set type: chemical
Association: gene-chemical associations by manual literature curation
Measurement: association by literature curation

Genes (11):
- ACHE (acetylcholinesterase (Yt blood group))
- ALAD (aminolevulinate dehydratase)
- CAT (catalase)
- CCL2 (C-C motif chemokine ligand 2)
- CD74 (CD74 molecule)
- CTSB (cathepsin B)
- CTSL (cathepsin L)
- IL18 (interleukin 18)
- IL1B (interleukin 1 beta)
- NOS1 (nitric oxide synthase 1)
- TNF (tumor necrosis factor)

Link: http://ctdbase.org/detail.go?type=chem&acc=C043055
